Organism: Homo sapiens
Source: Harmonizome dataset TISSUES Text-mining Tissue Protein Expression Evidence Scores
Set type: tissue
Association: protein-tissue associations from automated text-mining of biomedical literature
Measurement: association by text-mining

Genes (14):
PPY, PYY, SCG2, SPTA1, GCG, GAST, NPY, INS, SST, CHGA, NTS, SYP, ENO2, CCK

Set: pancreatic pp cell
Cells in the pancreatic islets, exocrine pancreas, and intestine that secrete pancreatic polypeptide. (BRENDA Tissue and Enzyme Source Ontology, BTO_0000805)
